# prostaglandin D receptor activity

Organism: Macaca mulatta
Source: Gene Ontology annotations
Aspect: molecular function
Evidence codes: IBA biological aspect of ancestor; IEA electronic annotation

Combining with prostaglandin D (PGD(2)) to initiate a change in cell activity.

Genes annotated directly (2):
- PTGDR (prostaglandin D2 receptor): enables, IBA; IEA
- PTGDR2 (prostaglandin D2 receptor 2): enables, IBA; IEA

Identifier: GO:0004956
Synonyms: PGD(2) receptor activity
Parent terms: is a prostaglandin receptor activity
